Organism: Homo sapiens
Source: Harmonizome dataset HMDB Metabolites of Enzymes
Set type: metabolite
Association: protein-metabolite associations by manual literature curation
Measurement: association by literature curation

Genes (34):
APOA1, APOA4, APOA5, APOB, APOC3, APOE, CD36, CEL, CES1, CETP, CPT1A, CPT1B, CPT2, DGAT1, DGAT2, LIPA, LIPC, LIPE, LIPF, LIPG, LPL, MGLL, MOGAT1, MOGAT2, MOGAT3,
MTTP, P4HB, PLB1, PNLIP, PNLIPRP1, PNLIPRP2, PNPLA3, PNPLA4, SLC27A1

Set: TG(20:3n6/18:0/22:6(4Z,7Z,10Z,13Z,16Z,19Z))
Link: http://www.hmdb.ca/metabolites/HMDB53699
